Organism: Homo sapiens
Source: Rat Genome Database disease ontology annotations
Evidence codes: IDA direct assay; IMP mutant phenotype; ISS sequence or structural similarity

Genes annotated directly (3):
- CACNA1A (calcium voltage-gated channel subunit alpha1 A): ISS from MouseDO
- CACNA1B (calcium voltage-gated channel subunit alpha1 B): IDA PMID:16289869
- CHRM1 (cholinergic receptor muscarinic 1): IMP PMID:17764462

Disease: Lambert-Eaton myasthenic syndrome
A neuromuscular junction disease that is characterized by an abnormality of acetylcholine (ACh) release at the neuromuscular junction which results from an autoimmune attack against voltage-gated calcium channels (VGCC) on the presynaptic motor nerve terminal.
Identifier: DOID:0050214
Synonyms: Eaton-Lambert Myasthenic-Myopathic Syndrome; Eaton-Lambert syndrome; LEMS; myasthenic-myopathic syndrome of Eaton Lambert
Parent terms: is a autoimmune disease of musculoskeletal system; is a autoimmune disease of peripheral nervous system; is a neuromuscular junction disease; is a Nervous System Paraneoplastic Syndromes
